# GO0034190 apolipoprotein receptor binding

Organism: Homo sapiens
Source: miEAA, miRWalk GO mature

microRNAs (8):
hsa-miR-106b-5p, hsa-miR-124-3p, hsa-miR-17-5p, hsa-miR-183-5p, hsa-miR-192-5p, hsa-miR-215-5p, hsa-miR-222-3p, hsa-miR-335-5p
